Organism: Canis lupus familiaris
Source: Gene Ontology annotations
Aspect: biological process
Evidence codes: IEA electronic annotation

Genes annotated directly (1):
- TNN (tenascin N): involved in, IEA

GO term: regulation of smooth muscle tissue development
Any process that modulates the frequency, rate or extent of smooth muscle tissue development.
Identifier: GO:1905899
Parent terms: is a regulation of muscle tissue development
Regulates: regulates smooth muscle tissue development
